BTNL2 (Homo sapiens): relations recorded in curated interaction databases

BTNL2 interacts with ABHD3 (BioGRID) [PMID 33961781]; ADAM10 (BioGRID) [PMID 33961781]; ADAM19 (BioGRID) [PMID 33961781]; ADAM21 (BioGRID) [PMID 33961781]; ADAM9 (BioGRID) [PMID 33961781]; ADGRA3 (BioGRID) [PMID 33961781]; ADGRF1 (BioGRID) [PMID 33961781]; ADGRG1 (BioGRID) [PMID 33961781]; AGPAT1 (BioGRID) [PMID 33961781]; ANKRD46 (BioGRID) [PMID 33961781]; APLP2 (BioGRID) [PMID 33961781]; ARSK (BioGRID) [PMID 33961781]; ART5 (BioGRID) [PMID 33961781]; ATF6 (BioGRID) [PMID 33961781]; ATF6B (BioGRID) [PMID 33961781]; ATRN (BioGRID) [PMID 33961781]; B3GNT2 (BioGRID) [PMID 33961781]; B4GALNT1 (BioGRID) [PMID 33961781]; B4GALT3 (BioGRID) [PMID 33961781]; BMP1 (BioGRID) [PMID 33961781]; BRI3BP (BioGRID) [PMID 33961781]; CACNA2D2 (BioGRID) [PMID 33961781]; CELSR1 (BioGRID) [PMID 33961781]; CEMIP (BioGRID) [PMID 33961781]; CEMIP2 (BioGRID) [PMID 33961781].
BTNL2 interacts with CHPF2 (BioGRID) [PMID 33961781]; CHST12 (BioGRID) [PMID 33961781]; CHST14 (BioGRID) [PMID 33961781]; CILP2 (BioGRID) [PMID 33961781]; CLPTM1 (BioGRID) [PMID 33961781]; CLSTN1 (BioGRID) [PMID 33961781]; CNNM3 (BioGRID) [PMID 33961781]; CNNM4 (BioGRID) [PMID 33961781]; CNTNAP1 (BioGRID) [PMID 33961781]; CNTNAP3 (BioGRID) [PMID 33961781]; CNTNAP3B (BioGRID) [PMID 33961781]; CRLF1 (BioGRID) [PMID 33961781]; CSPG4 (BioGRID) [PMID 33961781]; CYB5D2 (BioGRID) [PMID 33961781]; DAG1 (BioGRID) [PMID 33961781]; DGCR2 (BioGRID) [PMID 33961781]; DSC2 (BioGRID) [PMID 33961781]; EDEM2 (BioGRID) [PMID 33961781]; EDEM3 (BioGRID) [PMID 33961781]; EGFR (BioGRID) [PMID 33961781]; ENTPD2 (BioGRID) [PMID 33961781]; ENTPD6 (BioGRID) [PMID 33961781]; EPHA1 (BioGRID) [PMID 33961781]; EXT2 (BioGRID) [PMID 33961781]; EXTL3 (BioGRID) [PMID 33961781].
BTNL2 interacts with F10 (BioGRID) [PMID 33961781]; FRMD5 (BioGRID) [PMID 33961781]; GALNT5 (BioGRID) [PMID 33961781]; GALNT6 (BioGRID) [PMID 33961781]; GAS6 (BioGRID) [PMID 33961781]; GPAA1 (BioGRID) [PMID 33961781]; GPR107 (BioGRID) [PMID 33961781]; GPX8 (BioGRID) [PMID 33961781]; GUSB (BioGRID) [PMID 33961781]; HAPLN3 (BioGRID) [PMID 33961781]; HLA-A (BioGRID) [PMID 33961781]; HLA-C (BioGRID) [PMID 33961781]; HLA-DQB1 (BioGRID) [PMID 33961781]; HLA-DRA (BioGRID) [PMID 33961781]; HLA-DRB1 (BioGRID) [PMID 33961781]; HLA-DRB3 (BioGRID) [PMID 33961781]; HLA-E (BioGRID) [PMID 33961781]; HLA-F (BioGRID) [PMID 33961781]; HS6ST2 (BioGRID) [PMID 33961781]; HSPA5 (BioGRID) [PMID 33961781]; HYAL2 (BioGRID) [PMID 33961781]; IDUA (BioGRID) [PMID 33961781]; IGSF9 (BioGRID) [PMID 33961781]; IKBIP (BioGRID) [PMID 33961781]; INSR (BioGRID) [PMID 33961781].
BTNL2 interacts with ITGA2 (BioGRID) [PMID 33961781]; ITGA5 (BioGRID) [PMID 33961781]; ITGA6 (BioGRID) [PMID 33961781]; ITGA7 (BioGRID) [PMID 33961781]; ITGAV (BioGRID) [PMID 33961781]; ITGB5 (BioGRID) [PMID 33961781]; ITPRIP (BioGRID) [PMID 33961781]; JAG2 (BioGRID) [PMID 33961781]; KREMEN2 (BioGRID) [PMID 33961781]; L1CAM (BioGRID) [PMID 33961781]; LAMB1 (BioGRID) [PMID 33961781]; LAMB2 (BioGRID) [PMID 33961781]; LAMB3 (BioGRID) [PMID 33961781]; LARGE2 (BioGRID) [PMID 33961781]; LOXL2 (BioGRID) [PMID 33961781]; LRIG2 (BioGRID) [PMID 33961781]; LRP6 (BioGRID) [PMID 33961781]; LRRN2 (BioGRID) [PMID 33961781]; MAN2A2 (BioGRID) [PMID 33961781]; MBTPS1 (BioGRID) [PMID 33961781]; MEGF8 (BioGRID) [PMID 33961781]; MET (BioGRID) [PMID 33961781]; METRN (BioGRID) [PMID 33961781]; METRNL (BioGRID) [PMID 33961781]; MFGE8 (BioGRID) [PMID 33961781].
BTNL2 interacts with MGRN1 (BioGRID) [PMID 33961781]; MR1 (BioGRID) [PMID 33961781]; MST1R (BioGRID) [PMID 33961781]; MYORG (BioGRID) [PMID 33961781]; NAAA (BioGRID) [PMID 33961781]; NECTIN3 (BioGRID) [PMID 33961781]; NLGN2 (BioGRID) [PMID 33961781]; NOMO1 (BioGRID) [PMID 33961781]; OLFM2 (BioGRID) [PMID 33961781]; OPTN (IntAct) [PMID 32814053]; OTOA (BioGRID) [PMID 33961781]; PAM (BioGRID) [PMID 33961781]; PIGT (BioGRID) [PMID 33961781]; PLXNA1 (BioGRID) [PMID 33961781]; PLXNA3 (BioGRID) [PMID 33961781]; PLXNB2 (BioGRID) [PMID 33961781]; POMGNT2 (BioGRID) [PMID 33961781]; POTEF (BioGRID) [PMID 33961781]; PRF1 (BioGRID) [PMID 33961781]; PTGFRN (BioGRID) [PMID 33961781]; PTK7 (BioGRID) [PMID 33961781]; PTPRK (BioGRID) [PMID 33961781]; PTPRU (BioGRID) [PMID 33961781]; PVR (BioGRID) [PMID 33961781]; ROR2 (BioGRID) [PMID 33961781].
BTNL2 interacts with RPL23 (BioGRID) [PMID 33961781]; SCNN1A (BioGRID) [PMID 33961781]; SEL1L3 (BioGRID) [PMID 33961781]; SEMA3B (BioGRID) [PMID 33961781]; SEMA4D (BioGRID) [PMID 33961781]; SEMA4G (BioGRID) [PMID 33961781]; SEMA6B (BioGRID) [PMID 33961781]; SGCB (BioGRID) [PMID 33961781]; SLC25A4 (BioGRID) [PMID 33961781]; SLCO1A2 (BioGRID) [PMID 33961781]; SORL1 (BioGRID) [PMID 33961781]; SOX2 (BioGRID) [PMID 34732716]; ST14 (BioGRID) [PMID 33961781]; SUMF1 (BioGRID) [PMID 33961781]; SUN2 (BioGRID) [PMID 33961781]; TAPBP (BioGRID) [PMID 33961781]; THSD4 (BioGRID) [PMID 33961781]; TMEM106C (BioGRID) [PMID 33961781]; TMEM131 (BioGRID) [PMID 33961781]; TMEM131L (BioGRID) [PMID 33961781]; TMEM132A (BioGRID) [PMID 33961781]; TMEM158 (BioGRID) [PMID 33961781]; TMEM30A (BioGRID) [PMID 33961781]; TMEM67 (BioGRID) [PMID 33961781]; TOR1B (BioGRID) [PMID 33961781].
BTNL2 interacts with TOR4A (BioGRID) [PMID 33961781]; TTC13 (BioGRID) [PMID 33961781]; TTC17 (BioGRID) [PMID 33961781]; TUBB8 (BioGRID) [PMID 33961781]; UGGT2 (BioGRID) [PMID 33961781]; UGT8 (BioGRID) [PMID 33961781].